Organism: Sus scrofa
Source: Gene Ontology annotations
Aspect: biological process
Evidence codes: IBA biological aspect of ancestor

Genes annotated directly (2):
- A0A287AZQ6: involved in, IBA
- CMPK1 (cytidine/uridine monophosphate kinase 1): involved in, IBA

GO term: CDP biosynthetic process
The chemical reactions and pathways resulting in the formation of CDP, cytidine (5'-)diphosphate.
Identifier: GO:0046705
Synonyms: CDP anabolism; CDP biosynthesis; CDP formation; CDP synthesis
Parent terms: is a pyrimidine ribonucleoside diphosphate biosynthetic process; is a pyrimidine ribonucleotide biosynthetic process; is a CDP metabolic process
